# UHMK1 (U2AF homology motif kinase 1)

Organism: Homo sapiens
Source: KEA3, ARCHS4.coexp library
Content: genes co-expressed with the kinase across public RNA-seq samples

Co-expressed genes (300):
ACAP2, ACTR2, ACTR3, ADAM9, ADAR, ADIPOR2, ADSS2, AFF4, AGFG1, AGPS, AHCTF1, AHNAK, AHR, AIDA, ALCAM, ANKRD52, ANLN, ANO6, ANXA6, AP1G1, AP2B1, APH1A, ARCN1, ARFGEF2, ARHGEF12,
ASCC3, ASPH, ASXL2, ATAD2, ATL3, ATP11B, ATP13A3, ATP1A1, ATP2A2, ATXN1L, ATXN7L3, BIRC6, BLTP2, BPNT2, BTBD1, CAB39, CALR, CANX, CAPN2, CAPRIN1, CAST, CD2AP, CD46, CDC50A, CDKN1B,
CEP55, CERS2, CLPTM1L, CLTC, CMPK1, CMTR1, CNOT1, CPD, CPOX, CSDE1, DDB1, DDX17, DDX21, DENND11, DHX9, DIAPH1, DMXL1, DNAJC13, DPY19L1, DYNC1H1, ECPAS, EDEM3, EEF2, EFCAB14, EFR3A,
EIF3B, EIF4B, EIF4G1, EIF4H, ELK4, EPRS1, ERAP1, ERBIN, ESYT1, ESYT2, ETF1, ETS1, FAM120A, FAM168B, FAM199X, FAM20B, FAM91A1, FAT1, FBXL3, FBXO28, FLNA, FLNB, GANAB, GCN1, GLS,
GNA13, GNG12, GNS, GPBP1L1, GPD2, GPR107, GSK3B, GSPT1, GSR, HACD2, HDGF, HDLBP, HEATR1, HECTD1, HNRNPK, HNRNPL, HNRNPU, HSPA8, HUWE1, HYOU1, IARS2, ICE1, IGF2R, IL6ST, INCENP,
IPO7, IPO8, IQGAP1, ISY1-RAB43, ITGAV, ITGB1, ITPR3, ITPRID2, JADE2, KDM5C, KHNYN, KIF5B, KLF13, KPNB1, KTN1, LASP1, LMAN1, LNPEP, LPGAT1, LRBA, LRPPRC, LRRC59, MAPK1, MBD2, MBNL1,
MCL1, MED13, MED13L, MFN2, MGAT5, MLEC, MOGS, MPRIP, MSN, MTA2, MTDH, MTPN, MYH9, MYOF, NAA50, NBN, NBR1, NCAPG2, NEK7, NIBAN2, NIN, NOP9, NOTCH2, NR3C1, NRAS,
NSUN2, NUFIP2, NUP153, NUP205, NUS1, OPA1, OSBPL8, OSGIN2, OXSR1, PAK2, PANK3, PARP4, PCYT1A, PDCD6IP, PDS5A, PI4K2B, PICALM, PIP5K1A, PKM, PLCG2, PLEKHA2, PLLP, PPP1CC, PPP1R15B, PPP2R5A,
PPP3R1, PPP4R2, PPP4R3B, PPTC7, PRKAA1, PRKAR1A, PRKDC, PTAR1, PTBP3, PTPN11, PURB, RAB35, RACGAP1, RAD21, RAD23B, RASSF3, RBM12, RIC1, RNF169, RPS6KA3, SEC16A, SEC61A1, SEL1L, SELENOI, SEPTIN9,
SETD7, SH3BP5L, SLC25A24, SLC30A1, SLC71A2, SLC7A1, SLFN5, SLK, SMARCD2, SMCR8, SMG1, SMG5, SND1, SP1, SP3, SPCS3, SRSF1, STAT1, STRN, STT3B, SUPT6H, SZRD1, TAP2, TASOR2, TATDN2,
TCF20, TFDP1, TGFBR2, TGOLN2, TLN1, TM9SF3, TMED5, TMED7, TMEM123, TNPO1, TOMM20, TOMM70, TPT1, TRAM1, TRIM25, TRIO, TRIP12, TSSK5P, TWF1, TXNRD1, U2AF2, UBE2Q1, UBE2Z, UBE3C, UBP1,
UBQLN1, UBR4, UBR5, UBTF, UGGT1, UPF1, USP24, USP34, VPS13C, VPS13D, WAPL, WDR1, WDR26, WDR82, WNK1, XPO1, XPOT, YBX1, YWHAG, ZBTB38, ZC3H11A, ZDHHC20, ZDHHC5, ZFP91, ZNF664
